SOD2 (superoxide dismutase 2)
Homo sapiens, LncTarD

Positively regulated targets (1):
- LIN28B (lin-28 RNA binding posttranscriptional regulator B): Urinary bladder cancer, transcriptional regulation, cell proliferation(+);cell invasion(+); PMID 31298933

Negatively regulated targets (2):
- DE5RT: Gastric cancer, apoptosis process(+);; PMID 34910430
- BAX (BCL2 associated X, apoptosis regulator): Colorectal cancer, cell proliferation(+); PMID 31298323

Targets, other relation (1):
- TP53 (tumor protein p53): Colorectal cancer, interact with protein, cell proliferation(+); PMID 31298323
